Organism: Mus musculus
Source: Alliance of Genome Resources disease annotations
Evidence codes: IEA electronic annotation; TAS traceable author statement

Associated genes (2):
- Sod2 (superoxide dismutase 2, mitochondrial): implicated, TAS (Sod2<tm1Cje>) PMID:9462746
- Aspa (aspartoacylase): implicated, TAS (Aspa<tm1a(EUCOMM)Wtsi>) PMID:21625469; TAS (Aspa<tm1Mata>) PMID:10894262; TAS (Aspa<tm1Mata>) PMID:14572139; 4 more | implicated via orthology, IEA based on ASPA (Hsa), Aspa (Rno); IEA based on ASPA (Hsa)

Disease: Canavan disease
A leukodystrophy characterized by onset in early infancy, atonia of neck muscles, hypotonia, hyperextension of legs and flexion of arms, blindness, severe mental defect, megalocephaly, and death by 18 months on the average that has material basis in homozygous or compound heterozygous mutation in ASPA gene encoding aspartoacylase on chromosome 17p13.
Identifier: DOID:3613
Synonyms: ACY2 deficiency; Aminoacylase 2 Deficiency; ASPA Deficiency; Aspartoacylase Deficiency; Aspartoacylase Deficiency Disease; ASP Deficiency
Parent terms: is a autosomal recessive disease; is a leukodystrophy; is a Nervous System Heredodegenerative Disorders
